SON (SON DNA and RNA binding protein)
Homo sapiens, TransmiR v3, literature

Repressed microRNAs (3):
- hsa-mir-24-2: feedback loop; PMID 23322776
- hsa-mir-23a: PMID 23322776
- hsa-mir-27a: feedback loop; PMID 23322776
